negative regulation of gene expression
Homo sapiens, Harmonizome dataset GO Biological Process Annotations 2023

Any process that decreases the frequency, rate or extent of gene expression. Gene expression is the process in which a gene's coding sequence is converted into a mature gene product or products (proteins or RNA). This includes the production of an RNA transcript as well as any processing to produce a mature RNA product or an mRNA (for protein-coding genes) and the translation of that mRNA into protein. Some protein processing events may be included when they are required to form an active form of a product from an inactive precursor form. (Gene Ontology, GO_0010629)

Link: http://amigo.geneontology.org/amigo/term/GO_0010629
Set type: biological process
Association: gene-biological process associations from curated gene annotations
Measurement: association by literature curation

Genes (337):
PTBP3, CAPRIN1, LARP1, PIWIL3, PTBP1, CLEC4A, DAPK1, SND1, TRIM71, ZAR1, SH3GL2, OLFM1, LGALS9, FKBP6, APOE, ZFP36L2, CNOT7, EMILIN1, TGFB1, PRKN, RGCC, ENC1, NKX3-1, PTGER4, PDCD10,
VEGFA, ESR1, TARDBP, SUV39H2, PDGFB, REL, TAF1, NOCT, CLDN19, TWSG1, ROBO1, ADAM10, FOXP3, BMI1, ZNF540, WWP2, PARP9, SMO, PUM1, METTL3, IGFBP5, IFNG, DGKQ, KDM4A, LGR4,
DCP2, ILF3, APLNR, MRPL13, RPS3, KLF4, TMBIM6, TGFB2, AURKA, TRIM2, HAVCR2, EIF4E2, HRAS, VHL, MMP8, DDRGK1, LIN28A, CD34, ZNF281, ERN1, PPARG, FOXP1, NDFIP2, CHEK1, TLE5,
FLCN, CD46, RNF139, MAEL, RPS6KA4, PNPT1, APLN, AMH, MALSU1, CXCL8, BMP4, ASB1, GRB7, TDRD12, LSM2, REST, DNMT1, SFRP2, PAIP2B, CNOT10, NANOS3, MYCN, SIRT1, DHFR, ROCK2,
OCLN, CNPY2, SLC24A3, INSL6, TOB1, IL10, DAPK3, CLDN5, ITGB8, PABPC1, LSM5, PPP1R11, RBM4, IFRD2, LRP1, AGO4, DDX6, CELF1, PSEN1, WNT4, EIF4ENIF1, SHQ1, TNRC6B, N4BP1, SMAD3,
IGF1, PTRH2, PGR, HDAC9, LGMN, LSM14A, MPHOSPH8, ATP2B4, CREB3L1, EIF2AK2, STC2, ZAR1L, TASOR, CHMP1A, EIF2AK3, SLC11A1, RPS26, FXR1, MECP2, PIWIL4, SPI1, SFMBT2, TERF2, MSR1, IGF2BP3,
ID2, SERBP1, LOC105375355, PRKAA1, CNOT9, PUS7, MACROH2A2, KAT2B, RBMS3, METTL16, AGO2, CNOT1, HIF1A, HAND2, GIGYF2, SYT11, MARK1, CCL3, LSM6, NANOS2, SIRT6, OPRD1, CSNK2A1, RACK1, ATP2B1,
SNX12, PARP14, ZNF148, FGF2, FBXW7, PPHLN1, STOX1, ZC3H12A, RPS13, CPNE1, NDFIP1, TTBK1, FXR2, EPHA4, DXO, OVOL2, SMYD5, NUDT12, ZNF410, TIA1, BMP2, ACVRL1, FGF19, NHLRC1, ATOH8,
CLDN3, INS, SMAD5, TRIM6, TYMS, NFKB1, CALR, CIDEA, NPTN, SHMT1, SETDB1, GPNMB, PPM1D, RBL2, CPEB3, PARP10, SRGN, BMPR1A, MEF2C, GATA5, YTHDF2, TNF, IFNA2, RB1, SLFN14,
TIPARP, ZFP36, ENG, NLRP12, FCGR2B, CD28, HINFP, NOTCH1, SETDB2, PPP2CB, DIS3L2, PIWIL1, PCIF1, PTPN22, TERT, PHF19, SDR16C5, GBP7, EPRS1, RNH1, TRIM3, CREBZF, DHX36, PTBP2, EZH2,
CILP, YAP1, SLC7A5, HDAC1, SLC2A10, RPS6KA5, RIDA, SFRP1, GSK3B, PAIP2, PINK1, EIF4A3, FMR1, PATL2, MACROH2A1, RBL1, GAPDH, PARP15, CITED2, SYNCRIP, HSPA1A, ZNF503, DAXX, GPER1, DDX3X,
APP, NHLRC3, DIP2A, NUDT16, NR0B2, TDRD1, CHD4, FFAR4, BTG2, NUCLEOLIN, NUDT16L1, NOS2, TCEAL1, NOTCH2, IGF2BP1, ABCC2, GZMB, HEY2, MAPT, PRG3, TRIM37, KRT17, CD3E, SOX11, PIWIL2,
HSPA1B, POU4F1, ERP29, ANXA7, FLOT2, MORC2, GATA2, YBX1, KDR, CCDC3, TSC1, PRKAA2, ZC3H10, SORD, RPL13A, YY1, STAT3, PICALM, DICER1, PLA2G3, SMCR8, MYADM, NTS, LRP3, PRKAR1A,
PARK7, NANOS1, TRIM27, PTH, EPC1, CRKL, BTN2A2, DLL4, IGF2BP2, CCR1, EXD1, AGO3
